microRNA set: ACAP3
Species: Homo sapiens
Database: miEAA, NPInter precursor

microRNAs (5):
hsa-mir-107, hsa-mir-122, hsa-mir-150, hsa-mir-29c, hsa-mir-6838
